# negative regulation of heart contraction

Organism: Rattus norvegicus
Source: Gene Ontology annotations
Aspect: biological process
Evidence codes: ISO sequence orthology

Any process that stops, prevents, or reduces the frequency, rate or extent of heart contraction.

Genes annotated directly (1):
- Pde4d (phosphodiesterase 4D): involved in, ISO

Genes annotated directly: acts upstream of or within, ISO (4):
- Atp1a1 (ATPase Na+/K+ transporting subunit alpha 1)
- Atp1a2 (ATPase Na+/K+ transporting subunit alpha 2)
- Atp2a2 (ATPase sarcoplasmic/endoplasmic reticulum Ca2+ transporting 2)
- Pln (phospholamban)

Further genes annotated to more specific terms (22):
Adcy10 Adra1a Adra1d Adrb3 Agtr2 Bin1 Chrm3 Fkbp1b Gjd3 Grk2 Mir30e Npff Pde5a Pik3r1 Rnls Sptbn4 Sri Tac1 Tnf Trpv1 Uts2 Zc3h12a

Identifier: GO:0045822
Synonyms: down regulation of heart contraction; down-regulation of heart contraction; downregulation of heart contraction
Parent terms: is a regulation of heart contraction; is a negative regulation of blood circulation
Regulates: negatively regulates heart contraction
Child terms with annotated genes: negative regulation of the force of heart contraction involved in baroreceptor response to increased systemic arterial blood pressure (1); negative regulation of the force of heart contraction by chemical signal (1); negative regulation of heart rate (15); negative regulation of cardiac muscle contraction (7)
